dna topological change
Homo sapiens, Harmonizome dataset GO Biological Process Annotations

The process in which a transformation is induced in the topological structure of a double-stranded DNA helix, resulting in a change in linking number. (Gene Ontology, GO_0006265)

Link: http://amigo.geneontology.org/amigo/term/GO:0006265
Set type: biological process
Association: gene-biological process associations from curated gene annotations
Measurement: association by literature curation

Genes (9):
TOP3B TOP2A TOP3A TOP1 HMGB1 ERCC3 TOP2B HMGB2 TOP1MT
